# chromatin silencing (GO:0006342)

Organism: Danio rerio
Source: FishEnrichr library GO Biological Process GeneRIF Predicted zscore
Set type: genes predicted for the term from their co-expression with genes already linked to it

Genes (85):
fli1, pes1, leo1, foxc1a, sox19a, tor1, rarab, sparc, ninl, shha, wls, nipblb, esco2, amotl2a, eif4ebp3l, id1, raf1a, cdk9, cdc25b, smo, ttk, hdac1, sox3, ssrp1a, ccnd1,
slc43a1a, dvl2, smarcc1a, msna, ephb4b, cad, mapk14a, pou5f3, etv4, ruvbl2, ybx1, ctcf, prim1, gspt1l, col9a1b, gja9b, akt2, heatr1, vangl2, nucleolin, psenen, gpc4, foxh1, utp25, smad5,
hcfc1a, snai1a, fbl, sae1, csnk1da, tbxta, slc16a1b, pard6gb, ror2, mych, metap2b, wee1, tdgf1, snu13b, pcna, rac1a, plrg1, tbx16, fgfr1a, ddx39ab, ajuba, elavl1a, smarca4a, nolc1, col2a1a,
stm, dkc1, lig3, vrtn, chd7, ddx46, cxcr4a, ncaph, itgb8, wdr18
